Organism: Rattus norvegicus
Source: Gene Ontology annotations
Aspect: biological process
Evidence codes: ISO sequence orthology

Genes annotated directly (1):
- Dkk4 (dickkopf WNT signaling pathway inhibitor 4): acts upstream of or within, ISO

GO term: negative regulation of hair follicle placode formation
Any process that decreases the rate, frequency, or extent of hair follicle placode formation, the developmental process in which a hair placode forms. An hair follicle placode is a thickening of the ectoderm that will give rise to the hair follicle bud.
Identifier: GO:0061170
Parent terms: is a negative regulation of hair follicle development; is a regulation of hair follicle placode formation
Regulates: negatively regulates hair follicle placode formation
